# cfa-miR-326

Organism: Canis lupus familiaris
Source: miRDB v6.0
Method: targets predicted by MirTarget, scored from 50 to 100; a score above 80 is most likely real

Predicted targets, score 80 to 90 (50):
- ALAD (aminolevulinate dehydratase)
- ALDH6A1 (aldehyde dehydrogenase 6 family member A1)
- ARHGAP19 (Rho GTPase activating protein 19)
- ARHGAP36 (Rho GTPase activating protein 36)
- ARPP21 (cAMP regulated phosphoprotein 21)
- BEAN1 (brain expressed associated with NEDD4 1)
- CEP85 (centrosomal protein 85)
- CHL1 (cell adhesion molecule L1 like)
- CMTR1 (cap methyltransferase 1)
- ELP3 (elongator acetyltransferase complex subunit 3)
- ENTPD5 (ectonucleoside triphosphate diphosphohydrolase 5 (inactive))
- FAM168A (family with sequence similarity 168 member A)
- FNDC3A (fibronectin type III domain containing 3A)
- GLI2 (GLI family zinc finger 2)
- GPI (glucose-6-phosphate isomerase)
- GPR19 (G protein-coupled receptor 19)
- GRIPAP1 (GRIP1 associated protein 1)
- GRPEL2 (GrpE like 2, mitochondrial)
- HDHD2 (haloacid dehalogenase like hydrolase domain containing 2)
- HNF4A (hepatocyte nuclear factor 4 alpha)
- HOXB9 (homeobox B9)
- KCNN4 (potassium calcium-activated channel subfamily N member 4)
- KIFBP (kinesin family binding protein)
- KRT31 (keratin 31)
- LAMC2 (laminin subunit gamma 2)
- LOC100683958 (neuroblastoma breakpoint family member 6-like protein)
- MCCC2 (methylcrotonyl-CoA carboxylase subunit 2)
- NLK (nemo like kinase)
- ODR4 (odr-4 GPCR localization factor homolog)
- PSMA3 (proteasome 20S subunit alpha 3)
- PTBP1 (polypyrimidine tract binding protein 1)
- RAB7B (RAB7B, member RAS oncogene family)
- RARS2 (arginyl-tRNA synthetase 2, mitochondrial)
- RNF185 (ring finger protein 185)
- SH3PXD2A (SH3 and PX domains 2A)
- SLC19A2 (solute carrier family 19 member 2)
- SLC35F6 (solute carrier family 35 member F6)
- SLC38A2 (solute carrier family 38 member 2)
- SPIRE1 (spire type actin nucleation factor 1)
- SPON1 (spondin 1)
- TLN1 (talin 1)
- TMEM236 (transmembrane protein 236)
- TOR4A (torsin family 4 member A)
- TRAF6 (TNF receptor associated factor 6)
- TRIM66 (tripartite motif containing 66)
- TSR1 (TSR1 ribosome maturation factor)
- TUBGCP3 (tubulin gamma complex component 3)
- ZC3HC1 (zinc finger C3HC-type containing 1)
- ZNF391 (zinc finger protein 391)
- ZNF609 (zinc finger protein 609)

Predicted targets, score 90 to 100 (23):
- PALM (paralemmin)
- PPP1R3F (protein phosphatase 1 regulatory subunit 3F)
- SSB (small RNA binding exonuclease protection factor La)
- GGT7 (gamma-glutamyltransferase 7)
- MAPK4 (mitogen-activated protein kinase 4)
- ERBB4 (erb-b2 receptor tyrosine kinase 4)
- ZNF398 (zinc finger protein 398)
- KCNIP2 (potassium voltage-gated channel interacting protein 2)
- METAP1 (methionyl aminopeptidase 1)
- GLOD5 (glyoxalase domain containing 5)
- ZNF445 (zinc finger protein 445)
- MTCL2 (microtubule crosslinking factor 2)
- LRRTM1 (leucine rich repeat transmembrane neuronal 1)
- ILDR2 (immunoglobulin like domain containing receptor 2)
- STK35 (serine/threonine kinase 35)
- UBXN10 (UBX domain protein 10)
- PTPN9 (protein tyrosine phosphatase non-receptor type 9)
- CTNS (cystinosin, lysosomal cystine transporter)
- SLC5A3 (solute carrier family 5 member 3)
- PDE5A (phosphodiesterase 5A)
- DAG1 (dystroglycan 1)
- VLDLR (very low density lipoprotein receptor)
- LOC610048 (pre-rRNA-processing protein TSR1 homolog)

Transcript models since retired from RefSeq, score 80 or more (121):
XM_003432274 XM_003432618 XM_003433287 XM_003434969 XM_003434970 XM_003639264 XM_005615907 XM_005616731 XM_005616732 XM_005617873 XM_005618314 XM_005618315 XM_005622390 XM_005622391 XM_005622392 XM_005622393 XM_005622394 XM_005622396 XM_005622452 XM_005622836 XM_005623145 XM_005623648 XM_005623650 XM_005623651 XM_005625695
XM_005627044 XM_005627288 XM_005629419 XM_005630852 XM_005632318 XM_005632319 XM_005633349 XM_005633525 XM_005633526 XM_005633528 XM_005633529 XM_005633691 XM_005634884 XM_005635089 XM_005635181 XM_005636944 XM_005638737 XM_005638863 XM_005640396 XM_005640436 XM_014106606 XM_014106860 XM_014106957 XM_014107312 XM_014108912
XM_014108913 XM_014109769 XM_014109770 XM_014110378 XM_014110919 XM_014111274 XM_014111355 XM_014111561 XM_014111784 XM_014112145 XM_014112398 XM_014113143 XM_014113144 XM_014113146 XM_014113232 XM_014113236 XM_014113240 XM_014115114 XM_014115115 XM_014115116 XM_014115117 XM_014115217 XM_014115218 XM_014115219 XM_014115220
XM_014115221 XM_014115222 XM_014115223 XM_014115612 XM_014116051 XM_014116053 XM_014116054 XM_014116055 XM_014116056 XM_014116057 XM_014116058 XM_014116429 XM_014116851 XM_014117111 XM_014117213 XM_014117366 XM_014117846 XM_014117847 XM_014118594 XM_014118595 XM_014118806 XM_014119947 XM_014119974 XM_014120702 XM_014120703
XM_014121142 XM_014121143 XM_014121144 XM_014121145 XM_014121146 XM_014121412 XM_014121511 XM_014121672 XM_014121673 XM_014121674 XM_014121675 XM_014122434 XM_014122621 XM_014122781 XM_014122784 XM_536209 XM_538380 XM_544483 XM_546353 XM_547425 XM_843591
